Structure: SM3R.app
Species: Caenorhabditis elegans
Database: WormBase anatomy annotations
Description: post-embryonic cell of pedigree SM3R.app
Identifier: WBbt:0007352
Parent terms: is a post-embryonic cell

Genes expressed here (1):
- dig-1 (Mesocentin): WBPaper00028377
